cumulus cell differentiation
Macaca mulatta, Gene Ontology annotations

The process in which a subpopulation of granulosa cells surrounding the oocyte acquires the specialized features of an ovarian cumulus cell.

Identifier: GO:0001549
Synonyms: ovarian cumulus cell differentiation
Parent terms: is a developmental process involved in reproduction; is a granulosa cell differentiation; part of antral ovarian follicle growth; part of fused antrum stage
Aspect: biological process
Evidence codes: IEA electronic annotation

Genes annotated directly (2):
- NPPC (natriuretic peptide C): involved in, IEA
- NPR2 (natriuretic peptide receptor 2): involved in, IEA
